Organism: Homo sapiens
Source: Harmonizome dataset DepMap CRISPR Gene Dependency
Set type: cell line
Association: gene-cell line associations by sensitivity of cell line to gene knockdown
Measurement: relative cell proliferation

Genes (908):
RAI2, FOXB1, NR2E1, ZNF423, CDKN2B, NR2F1, CBX8, LHX6, PLAGL1, OSR2, KDM6A, TMEM266, PHC3, BTG3, NFX1, CCDC92, LMNB2, RENBP, LRRC41, MFSD2B, BICD2, KHNYN, GPAT4, TRIB2, PITPNB,
PHF19, PHF6, SPEG, SKI, SSR1, UBXN11, PATZ1, TXLNG, BICRA, FGFR2, ERI1, AHNAK2, NCBP3, MARCHF7, CMTM3, PCGF2, ZFYVE21, MAN1A2, NUB1, ZMYM3, SPATA21, MICAL2, DYNC2I1, CEP104, RCAN1,
RSRC1, LDHD, IL17RC, ANGPTL4, PNKD, BLMH, TXLNA, HDAC11, COQ8B, CSNK1D, CLPTM1, PGM5, MYL12A, CDK5RAP2, SLC35F6, NCF1, ZNF692, UBQLN1, FHDC1, TIPE3, CCDC78, TNNT1, CLEC11A, NLRX1, GLIS3,
DUSP8, CSRNP3, FYRD1, TTC7B, UBTD1, HMGA2, ARHGDIG, BRI3BP, FBXL19, SERTAD1, PLAG1, ZNF653, DGKH, MSX1, APTX, IP6K2, KISS1, PPM1F, IQSEC2, CHP1, COA8, ZNF710, OR6S1, PHIP, WASL,
TMEM18, APLN, PAPSS1, NABP2, ARL4C, ELOVL4, IDH1, CLEC4D, CLIP2, ZNF639, PGM2, PAPOLA, RP1L1, LDHB, SLC27A5, GYS1, ZFHX3, UPK1A, UNK, CYP2C19, CBX4, CHD5, DNAJB2, TMX3, PYGB,
RNF11, ZNF337, CAMK1, FOXRED2, CDKN2AIP, SHISA5, LIN28A, CAPN15, SCNN1D, ZBED3, GPSM1, OVOL2, LIN7B, ZNF180, CLEC2L, TIGD5, TRAF3, ZC3HAV1, ZFAND3, PROZ, DEFB126, SRPK2, BRPF3, KHDRBS1, INSYN1,
DOCK3, PHLDA2, FHIT, EXTL1, LRRC23, CYP4F11, GNL1, OGFR, NOVA1, IRS1, MMP17, PHYH, MARK3, SELENON, SH3D19, RAB9A, C14orf119, HEATR6, NAP1L4, NSUN5, ACTR3B, CDKAL1, BDKRB1, VSIG10L, CCNI,
SSR3, MRGPRG, HPSE2, NUSAP1, CLDN2, PAFAH1B2, KMT2C, SFT2D1, RC3H2, OR10A3, CDC42BPA, SSH3, MECP2, KCTD5, LARP7, RBFOX2, THPO, GOLGA1, PPP4R3A, SPATA31E1, BAHD1, HPS3, MTERF4, LMAN1L, CSN1S1,
P2RX2, H1-4, WDR38, UBE2A, SH2D2A, SRD5A3, SPHK2, MALSU1, PDGFRL, CCDC121, TNFRSF25, UPF3A, MBD5, THAP4, HCFC2, HAAO, PPP2R5C, IFT46, MAST2, IGSF3, CLN6, CYP2A13, GOLGB1, MST1R, RTP5,
INPP5K, SSR4, APOC1, CCDC142, ZYG11B, TRIM67, IQCF2, GSTM2, TASP1, MYL1, CDCA4, TMX1, DNAAF5, CFHR2, AQP2, SSC5D, PLEKHN1, LYPD4, ATF7IP, DGKZ, FBXO9, RSPH3, CDC42BPB, COG5, PRMT7,
DPCD, CATSPERQ, PNCK, REX1BD, ADAMTS13, EZH2, SEC61A2, RING1, ZNF800, SMAD6, CFAP126, LILRB2, AGO3, EIF4E1B, IGSF22, ARRDC3, SPANXB1, SOX21, CCDC167, SFMBT2, CAPN3, ARSL, IL17RE, SENP1, AP2B1,
SLTM, PTOV1, AVPR2, LEFTY1, SLIT1, PLA2G2F, MAGEA6, TLCD2, PIANP, ZBTB40, POMK, ANKMY1, FIG4, PRRC2C, LHFPL2, KRT37, WHAMM, ORAI3, RIF1, RCCD1, CCDC9B, IGF2R, TANC1, TPD52L2, SLC68A1,
DSG2, MTNR1B, MATCAP1, ARL6IP1, SMARCC2, SELENOT, CEBPE, NCOA6, PTGES, JUND, TOR4A, PUM1, ITGB2, EPHB4, LSS, KIF26A, LRRC56, TDP1, BCL7A, XTBD1, PRMT2, GP1BA, ADARB1, PNMT, PAN2,
ZNF622, S100Z, SIMC1, PCYT2, CTAG2, ZMYM5, IGFLR1, DNAJC13, UBE2F, ZNF526, BRD9, CITED2, TPPP, ASCC1, SMURF1, FABP3, CYRIB, CNTRL, EYA3, CRABP2, UVSSA, FSCN1, MROH6, IPO5, PARP2,
MFSD2A, C8orf34, PTGS2, ACOT6, GSDMD, PSME2, NPM3, XKR8, PKDCC, CLPTM1L, QRICH1, RUNDC1, CCDC9, SPG7, KDM4C, SEPTIN3, BFAR, PDGFB, WDR62, VKORC1L1, SCRG1, LACTB2, CNOT7, RAPGEF3, C10orf90,
CBX5, NTRK1, ZSWIM1, RGSL1, KRT4, MDM4, ZNF185, SMPD1, PYROXD2, HOXB5, IP6K1, GFAP, FBXO22, DFFB, CELF6, RGS19, ACTR5, REST, CAST, RALGAPB, MTRFR, EOLA1, APOH, SLC6A19, TIPE1,
ERCC4, OTUB1, CCDC13, ERCC1, CCDC85A, GJB4, MRGPRX1, ABHD16A, USP17L13, PSPH, GNLY, GPT2, VIPR2, RGL2, AOC2, EMD, BIRC2, CPSF7, SDS, ZMYM4, CHST15, EMILIN2, TMEM126A, GLTP, STK10,
FLNA, WRAP53, PUM3, TRIT1, RAI1, POLE4, STH, OGA, MAP2K7, ZNF263, SMCO4, TMA7, TXN2, APC2, APOD, DPYSL4, LTBP2, HELLS, TRAF7, B4GALT3, CBS, CCNF, C8orf33, FCHSD1, GNB3,
PDZD7, GABRE, UBFD1, NAGA, SMARCD1, FRS2, PGC, PPP1R12B, IQCN, TP53BP2, LIMK1, DUSP21, STK31, TASOR, NRP2, INSL3, PPEF2, ARID4B, ZXDB, PDIA4, CTDSPL2, PFKFB4, UQCC1, SNX22, ITGAE,
STAT5A, UGCG, TTC5, NRN1L, SMURF2, SLK, CCDC61, PLEKHA7, SPRY4, G6PC3, CDCA3, FAXDC2, SMCHD1, ICAM5, ZW10, C6orf58, NKX1-2, KMT2A, POGZ, GAB2, ZNF292, PPID, ATG16L1, AP3M1, TUBB1,
FOXN3, TRPV2, MIB1, MYH7, PCNT, PPARD, ZNF425, CPXM1, TTLL5, RETREG3, GPR156, NHS, CCDC97, UQCC3, CYP1B1, TENM3, RER1, COA1, ZIC1, ANXA13, BEST2, DDX19A, TSFM, PORCN, PRR30,
UBAP2, ADPRS, VMAC, TMEM44, TCF19, ACTL8, KCTD21, APEX1, SCN9A, HDHD5, STBD1, IER5, LSM14A, CLUL1, HECTD1, DYNLT1, MACIR, WASHC2C, ZNF169, SGO2, SMIM1, HOXC8, PARP16, PPM1G, TET3,
PDP2, LYST, ATG14, TMEM95, RGS9, CHST10, SALL4, COPS9, MYO18A, BEND2, LDB1, RANBP3, RNF224, SPMAP1, NRXN3, SSX1, GALR3, USH1G, TLCD1, PRSS21, TARM1, SACK1E, XRCC4, PRSS33, SCAI,
WDR45, SCG2, IL27RA, MRGPRE, TOGARAM2, CCND3, SLC25A22, HMCES, PPOX, TYW5, TMEM230, STK11IP, UQCC2, MCAM, ASS1, HLA-DOB, BECN1, PALM3, INTU, GOLGA4, INHBC, SGTB, SDR39U1, CABIN1, ACADVL,
CHAMP1, HMGXB4, MAG, MRGPRX3, C11orf68, SLC66A1, CEP41, EMC6, ZNF414, CCNG1, DUOX2, GALNT6, FOXK1, ZZEF1, TMEM216, PNPLA6, KAT2A, PXN, SMYD2, WNT4, BAIAP3, EED, TSPAN14, TEX22, ACADL,
H3C2, FUT1, TNNI3, CNOT8, GATD3, BRAP, CTPS2, SZT2, DYNLT4, INCA1, CLK4, AZIN2, TUBB2B, PMVK, PIGB, TPH2, GLYCTK, KPNA7, CAPN10, PPM1D, IGSF6, CRAMP1, TNNC1, SLC9A3, GPANK1,
GNG10, TBCEL, ZNF629, AGAP2, SH3YL1, NDUFS3, CACNG4, PRODH, MRPL40, ABLIM1, FRMPD2, MKNK2, PAN3, TPP1, CZIB, ANKRD52, SLC25A28, SPMIP6, CLEC18B, GATC, SQLE, PCDHB1, CSGALNACT1, TNFRSF4, CEP43,
LPCAT4, LIPG, IFI35, ADNP, OR51I1, TLR9, HMOX2, CHTF18, GUCY2C, LBHD1, MSI1, MAPK7, AMER2, BLOC1S2, REXO2, SLC6A12, LINS1, CNTN4, STAB1, YWHAH, GTF3C6, AGFG1, MEF2D, PTK6, PAGR1,
FRMD8, SRGAP1, GJA4, FGF1, NDUFV2, PPP4R3B, GLRX3, SLC35B2, PPIH, METTL23, HS1BP3, MED15, VTN, IKZF4, DSCAML1, TRIM61, ALPL, CASP7, ABHD18, PRR7, CISD3, ATF5, SREK1, HSPA14, MYOZ2,
GRIK2, CENPP, MEAK7, TSTD1, GGCT, EDARADD, GALNT11, MARK1, CYLC1, ANXA11, POLE3, FOXRED1, GPATCH3, TMLHE, MIER3, SCO2, RNF2, TFPT, ERCC6L2, MIER2, IHO1, DNAJC21, PROP1, VWA1, PLEKHM3,
ZNF280A, CNIH2, MXRA7, PRCC, MYL6B, ADGRB2, SLC51A, CRYGN, CCNY, CLINT1, VMA21, SLC31A1, MAD1L1, TRIM28, PRRG4, OR9Q1, FASTK, AGTRAP, TARBP1, ZC3H10, SPSB3, PDS5A, PTGES3, PLAGL2, LYPLA2,
EIF3L, BTBD17, RSRC2, IQSEC1, HOXB1, SELENBP1, CUBN, LRCH4, QTGAL, SNORC, DPH2, HLA-C, WBP2NL, CATSPER3, HLA-DMA, RHOXF2, CIAO2A, HNRNPLL, ZCCHC4, ANKRD13A, CEP135, GSDMA, MRPL1, PUS1, NAT16,
B3GAT3, CYP1A2, RFPL1, CLIC4, TNFRSF9, MIXL1, IGFBP4, SLC30A9, ZNF236, IL12RB1, SLC25A12, MTIF2, SEPHS1, RWDD2A, TMEM175, MRM2, HNRNPA2B1, AARSD1, USP30, YAP1, TOMM7, CREBBP, GLB1L2, NPC2, COXFA4L2,
CCDC137, CBARP, ACOT11, SLC17A6, TULP4, UBXN6, SLC35C1, RLIM, SPCS1, TAGLN, KHDC4, MCAT, SWSAP1, SMARCA1, TNKS2, TAF5L, TCF25, TSLIG3B, GPATCH1, SCOC, PLEKHG4B, DUSP16, MTFR2, MYPOP, TRAF2,
U2AF1L4, ABCC2, BRD3, USP38, FOXO4, RNF39, OTUD5, ANKFY1, ANKK1, IFIT1, CHRNG, CD109, XYLT2, COG4, ATXN7, RPUSD3, DHRS12, MRAP, ATP2B3, VAC14, HERC2, DRAP1, THAP7, THTPA, FASTKD5,
OR7C2, CFC1B, CD58, CERK, ADA2, MAP3K12, ADCK2, NME2, TOMM70, ZFP41, ACAD8, LIG3, DUSP1, UBE4B, HNRNPR, SEC31B, TAF1L, MEAF6, TM2D3, RASGEF1C, IFFO1, ACR, TEDC2, PI16, PIM1,
ESPN, MATR3, LARGE2, TMEM219, ZNF112, KLF16, SSR2, PAXIP1

Gene list: CHLA266
Atypical Teratoid/Rhabdoid Tumor cell line (Cancer Dependency Map)
Link: https://depmap.org/portal/cell_line/ACH-001031
